Organism: Danio rerio
Source: Alliance of Genome Resources disease annotations
Evidence codes: IEA electronic annotation

Associated genes (6):
- crp4 (C-reactive protein 4): marker via orthology, IEA based on CRP (Hsa)
- crp6 (C-reactive protein 6): marker via orthology, IEA based on CRP (Hsa)
- crp3 (C-reactive protein 3): marker via orthology, IEA based on CRP (Hsa)
- crp7 (C-reactive protein 7): marker via orthology, IEA based on CRP (Hsa)
- apcs (amyloid P component, serum): marker via orthology, IEA based on CRP (Hsa)
- crp5 (c-reactive protein, pentraxin-related 5): marker via orthology, IEA based on CRP (Hsa)

Disease: otitis externa
An external ear disease that involves inflammation of the outer ear and ear canal. It can be caused by active bacterial or fungal infections.
Identifier: DOID:9463
Synonyms: external otitides; external otitis; swimmer's ear
Parent terms: is a external ear disease; is a Otitis
